Disease: skin disease
Species: Homo sapiens
Database: Alliance of Genome Resources disease annotations
Description: An integumentary system disease that is located in skin.
Identifier: DOID:37
Synonyms: dermatoses; dermatosis; genodermatosis; skin and subcutaneous tissue disease; skin diseases; skin disorder
Parent terms: is a sensory system disease; is a integumentary system disease; is a Skin and Connective Tissue Diseases
Child terms with annotated genes: cutaneous lupus erythematosus (9); exanthem (3); Birt-Hogg-Dube syndrome (2); tyrosinemia type II (1); multiple cutaneous and mucosal venous malformations (1); autoimmune disease of skin and connective tissue (135); epidermal nevus (5); C syndrome (1); Frank-Ter Haar syndrome (1); pigmentation disease (133); dermatomyositis (33); filariasis (3); allergic cutaneous vasculitis (1); granulomatosis with polyangiitis (10); sweat gland disease (25); keratosis (119); dermatitis (172); facial dermatosis (1); scalp dermatosis (7); lipomatosis (10); photosensitivity disease (21); breast disease (514); mastocytosis (4); nail disease (32); hair disease (137); eyelid disease (62); localized scleroderma (6); chronic ulcer of skin (13); rosacea (2); Infectious Skin Diseases (117); Acneiform Eruptions (10); Skin Abnormalities (280); Metabolic Skin Diseases (30); Eczematous Skin Diseases (101); Skin Neoplasms (113); Erythema (27); Genetic Skin Diseases (527); Papulosquamous Skin Diseases (103); sebaceous gland disease (15); vascular skin disease (113)
Further genes annotated only to more specific terms: 1319
Evidence codes: IAGP association of genotype and phenotype; IDA direct assay; IEA electronic annotation; IEP expression pattern; IMP mutant phenotype

Associated genes (22):
- IGF1 (insulin like growth factor 1): implicated, IMP PMID:9135074
- KRT4 (keratin 4): implicated, IAGP PMID:7493030
- CCL7 (C-C motif chemokine ligand 7): marker via orthology, IEA based on Ccl7 (Rno)
- FYN (FYN proto-oncogene, Src family tyrosine kinase): implicated via orthology, IEA based on Fyn (Mmu)
- HCCS (holocytochrome c synthase): implicated, IAGP PMID:17033964
- MMP9 (matrix metallopeptidase 9): marker, IEP PMID:20708474
- TP53 (tumor protein p53): implicated, IAGP PMID:21123835
- RASA1 (RAS p21 protein activator 1): implicated, IAGP PMID:14639529
- COL24A1 (collagen type XXIV alpha 1 chain): implicated via orthology, IEA based on dpy-10 (Cel)
- MMP2 (matrix metallopeptidase 2): marker, IEP PMID:20708474
- NGFR (nerve growth factor receptor): marker, IEP PMID:10025723
- SOD2 (superoxide dismutase 2): implicated, IDA PMID:15130280
- ERCC2 (ERCC excision repair 2, TFIIH core complex helicase subunit): implicated, IAGP PMID:19834688
- HR (HR lysine demethylase and nuclear receptor corepressor): implicated, IAGP PMID:9856480
- IL10 (interleukin 10): implicated, IAGP PMID:21357384 | marker, IEP PMID:21357384
- CXCL10 (C-X-C motif chemokine ligand 10): marker, IEP PMID:19509015
- KRT13 (keratin 13): implicated, IAGP PMID:7493031
- FERMT1 (FERM domain containing kindlin 1): implicated, IAGP PMID:12668616
- TNF (tumor necrosis factor): marker, IEP PMID:21357384 | implicated, IAGP PMID:21357384
- FGFR2 (fibroblast growth factor receptor 2): implicated, IAGP PMID:18410418
- MARCO (macrophage receptor with collagenous structure): implicated via orthology, IEA based on dpy-10 (Cel)
- CYLD (CYLD lysine 63 deubiquitinase): implicated, IAGP PMID:10835629

Associated genes: implicated, IAGP (5):
ACTB, LORICRIN, PGM2L1, PKP1, POMP

Shown not to apply (1):
CAV1
